choline kinase activity
Drosophila melanogaster, Gene Ontology annotations

Catalysis of the reaction: ATP + choline = ADP + choline phosphate + 2 H+.

Identifier: GO:0004103
Parent terms: is a kinase activity; is a phosphotransferase activity, alcohol group as acceptor
Aspect: molecular function
Evidence codes: IBA biological aspect of ancestor; ISS sequence or structural similarity; TAS traceable author statement

Genes annotated directly (2):
- CG2201 (uncharacterized protein): enables, ISS; IBA
- eas (easily shocked): enables, TAS PMID:7932299
